Organism: Danio rerio
Source: Gene Ontology annotations
Aspect: biological process
Evidence codes: IBA biological aspect of ancestor; IEA electronic annotation

Genes annotated directly (1):
- atp5f1c (ATP synthase F1 subunit gamma): involved in, IEA; IBA

Genes annotated directly: involved in, IEA (4):
- si:ch211-140m22.7 (si:ch211-140m22.7)
- si:dkey-22n8.3 (si:dkey-22n8.3)
- atp5f1e (ATP synthase F1 subunit epsilon)
- mt-atp8 (ATP synthase 8, mitochondrial)

Further genes annotated to more specific terms (2):
- atp5mf (ATP synthase membrane subunit f)
- si:dkey-21c1.4 (si:dkey-21c1.4)

GO term: proton motive force-driven ATP synthesis
The chemical reactions and pathways resulting in the formation of ATP driven by transport of protons across a membrane to generate an electrochemical gradient (proton-motive force).
Identifier: GO:0015986
Parent terms: is a ATP biosynthetic process
Child terms with annotated genes: proton motive force-driven mitochondrial ATP synthesis (3)
